Organism: Mus musculus
Source: miEAA, miRPathDB GO Biological process mature

microRNAs (1):
- mmu-miR-3964

microRNA set: regulation of synaptic vesicle exocytosis
